Organism: Mus musculus
Source: Mouse Genome Informatics, Mammalian Phenotype annotations of single-gene genotypes

Genes whose perturbation gives this phenotype (7):
- Apln (apelin): Apln<tm1Ntak>/Apln<tm1Ntak> PMID:18200044
- Cdc42ep1 (CDC42 effector protein 1): Cdc42ep1<tm1Yxz>/Cdc42ep1<tm1Yxz> PMID:24451259
- Pdgfb (platelet derived growth factor subunit B): Pdgfb<tm3.1Cbet>/Pdgfb<tm3.1Cbet> PMID:20944627
- Prokr1 (prokineticin receptor 1): Prokr1<tm1.1Cagn>/Prokr1<tm1.1Cagn> PMID:18421008
- Psen1 (presenilin 1): Psen1<tm1Hko>/Psen1<tm1Hko> PMID:12834865
- Vegfa (vascular endothelial growth factor A): Vegfa<tm1Pec>/Vegfa<tm1Pec> PMID:10229225
- Wasf2 (WASP family, member 2): Wasf2<tm1Tta>/Wasf2<tm1Tta> PMID:12879075

Phenotype: decreased capillary density
reduction in the number of capillaries in a given cross-sectional area of a tissue
Identifier: MP:0020329
Parent terms: is a abnormal capillary density
